Disease: genetic disease (part 8 of 9)
Species: Homo sapiens
Database: Rat Genome Database disease ontology annotations
Description: A disease that has material basis in genetic variations in the human genome.
Identifier: DOID:630
Synonyms: genetic diseases; Genetic Disorder; genetic disorders; Hereditary Disease; Hereditary Diseases; HEREDITARY DISORDER
Parent terms: is a Congenital, Hereditary, and Neonatal Diseases and Abnormalities
Child terms with annotated genes: desquamative interstitial pneumonia (1); monogenic disease (4924); hereditary lymphedema (20); telomere biology disorder (1); progressive familial intrahepatic cholestasis (14); chromosomal disease (394); adrenocorticotropic hormone deficiency (2); familial hypertrophic cardiomyopathy (96); polygenic disease (148); Cenani-Lenz syndactyly syndrome (1); advanced sleep phase syndrome 3 (1); age related macular degeneration 8 (1); frontotemporal dementia and/or amyotrophic lateral sclerosis 3 (1); frontotemporal dementia and/or amyotrophic lateral sclerosis 4 (2); atrial heart septal defect 3 (1); atrial heart septal defect 4 (1); cataract 27 (2); brachydactyly type B1 (1); brachydactyly type E1 (2); brachydactyly type B2 (1); brachydactyly type E2 (1); brachydactyly type A1C (1); brachydactyly type A1D (1); thalassemia (147); primary hypertrophic osteoarthropathy (3); Marfan syndrome (100); Kallmann syndrome (12); inherited metabolic disorder (3021); BOCKENHEIMER SYNDROME (1); Nervous System Heredodegenerative Disorders (1214); Familial Dysalbuminemic Hyperthyroxinemia (1); Hereditary Eye Diseases (639); Aquaporin 1 Deficiency (1); Familial Hemophagocytic Lymphohistiocytoses (9); Familial Mixed Cryoglobulinemia (1); Sacral Agenesis with Vertebral Anomalies (1); Laminopathies (50); Congenital Hepatic Fibrosis (5); Nonimmune Chronic Idiopathic Neutropenia, Adult (2); Hereditary Neoplastic Syndromes (617); Genetic Skin Diseases (737); Familial Cirrhosis (1); Dwarfism (858); Congenital Pain Insensitivity (21)
Further genes annotated only to more specific terms: 3870
Evidence codes: EXP inferred from experiment; IAGP association of genotype and phenotype; ISO sequence orthology

Genes annotated directly, continued:
- DAAM2: IAGP from ClinVar; IAGP from ClinVar PMID:25741868
- GRM6: IAGP from ClinVar; IAGP from ClinVar PMID:28492532
- BPTF: IAGP from ClinVar; IAGP from ClinVar PMID:25741868; IAGP from ClinVar PMID:27452334; 2 more
- ATP8B1: IAGP from ClinVar; IAGP from ClinVar PMID:25741868; IAGP from ClinVar PMID:28492532
- HOXA1: IAGP from ClinVar; IAGP from ClinVar PMID:25741868
- PHEX: IAGP from ClinVar; IAGP from ClinVar PMID:25741868; IAGP from ClinVar PMID:28492532
- WARS2: IAGP from ClinVar; IAGP from ClinVar PMID:25741868; IAGP from ClinVar PMID:28492532
- NDUFB8: IAGP from ClinVar; IAGP from ClinVar PMID:28492532
- GLIS3 (GLIS family zinc finger 3): IAGP from ClinVar; IAGP from ClinVar PMID:25741868; IAGP from ClinVar PMID:28492532
- OPA3: IAGP from ClinVar; IAGP from ClinVar PMID:28492532
- TBX3: IAGP from ClinVar; IAGP from ClinVar PMID:25741868; IAGP from ClinVar PMID:28492532
- ATL1: IAGP from ClinVar; IAGP from ClinVar PMID:15184642; IAGP from ClinVar PMID:16401858; 8 more
- SHANK2 (SH3 and multiple ankyrin repeat domains 2): IAGP from ClinVar; IAGP from ClinVar PMID:20473310; IAGP from ClinVar PMID:25741868; 1 more
- LARGE1: IAGP from ClinVar; IAGP from ClinVar PMID:28492532
- ITSN1: IAGP from ClinVar; IAGP from ClinVar PMID:25741868; IAGP from ClinVar PMID:28492532; 2 more
- CSPP1: IAGP from ClinVar; IAGP from ClinVar PMID:17576681; IAGP from ClinVar PMID:24360807; 2 more
- MED23: IAGP from ClinVar; IAGP from ClinVar PMID:25741868; IAGP from ClinVar PMID:31164858
- CLN8: IAGP from ClinVar; IAGP from ClinVar PMID:10508524; IAGP from ClinVar PMID:10861296; 3 more
- TSEN2: IAGP from ClinVar; IAGP from ClinVar PMID:25741868; IAGP from ClinVar PMID:28492532
- APRT: IAGP from ClinVar; IAGP from ClinVar PMID:25741868
- LBR: IAGP from ClinVar; IAGP from ClinVar PMID:25741868; IAGP from ClinVar PMID:28492532
- TBX19: IAGP from ClinVar; IAGP from ClinVar PMID:28492532
- KLHL7 (kelch like family member 7): IAGP from ClinVar; IAGP from ClinVar PMID:27392078; IAGP from ClinVar PMID:28492532
- EPAS1: IAGP from ClinVar; IAGP from ClinVar PMID:18184961; IAGP from ClinVar PMID:18378852; 2 more
- DGUOK: IAGP from ClinVar; IAGP from ClinVar PMID:12205643; IAGP from ClinVar PMID:28492532
- VPS13A: IAGP from ClinVar; IAGP from ClinVar PMID:25741868; IAGP from ClinVar PMID:26467025; 1 more
- GLRA1: IAGP from ClinVar; IAGP from ClinVar PMID:28492532
- NTRK1: IAGP from ClinVar; IAGP from ClinVar PMID:10330344; IAGP from ClinVar PMID:10982191; 6 more
- MYD88: IAGP from ClinVar; IAGP from ClinVar PMID:28492532
- PLCG2: IAGP from ClinVar; IAGP from ClinVar PMID:25741868; IAGP from ClinVar PMID:28492532
- ALG9: IAGP from ClinVar; IAGP from ClinVar PMID:25741868
- SOS1: IAGP from ClinVar PMID:19020799
- MTO1: IAGP from ClinVar; IAGP from ClinVar PMID:22608499; IAGP from ClinVar PMID:25741868; 1 more
- AHI1: IAGP from ClinVar; IAGP from ClinVar PMID:25741868; IAGP from ClinVar PMID:28492532
- ZNFX1: IAGP from ClinVar; IAGP from ClinVar PMID:25741868
- ASXL3: IAGP from ClinVar; IAGP from ClinVar PMID:25741868; IAGP from ClinVar PMID:32581362
- TECPR2: IAGP from ClinVar; IAGP from ClinVar PMID:25741868; IAGP from ClinVar PMID:28492532; 1 more
- UROS: IAGP from ClinVar; IAGP from ClinVar PMID:25741868; IAGP from ClinVar PMID:28492532
- ARID1B: IAGP from ClinVar; IAGP from ClinVar PMID:10361086; IAGP from ClinVar PMID:17576681; 18 more
- SLC24A1: IAGP from ClinVar; IAGP from ClinVar PMID:28492532
- TTC8: IAGP from ClinVar; IAGP from ClinVar PMID:25741868; IAGP from ClinVar PMID:28492532
- CYP2U1: IAGP from ClinVar; IAGP from ClinVar PMID:23176821; IAGP from ClinVar PMID:25741868; 1 more
- EFEMP1: IAGP from ClinVar; IAGP from ClinVar PMID:28492532
- COG1: IAGP from ClinVar; IAGP from ClinVar PMID:17576681; IAGP from ClinVar PMID:23757202; 2 more
- SH3PXD2B: IAGP from ClinVar; IAGP from ClinVar PMID:25741868; IAGP from ClinVar PMID:28492532; 1 more
- DNMT3B: IAGP from ClinVar; IAGP from ClinVar PMID:24577265; IAGP from ClinVar PMID:25741868; 2 more
- DHCR24 (24-dehydrocholesterol reductase): IAGP from ClinVar; IAGP from ClinVar PMID:25741868; IAGP from ClinVar PMID:28492532
- FADD: IAGP from ClinVar; IAGP from ClinVar PMID:28492532
- RBFOX1: IAGP from ClinVar; IAGP from ClinVar PMID:25741868; IAGP from ClinVar PMID:28492532
- TMPRSS6 (transmembrane serine protease 6): IAGP from ClinVar; IAGP from ClinVar PMID:25741868; IAGP from ClinVar PMID:28492532
- CYFIP2 (cytoplasmic FMR1 interacting protein 2): IAGP from ClinVar; IAGP from ClinVar PMID:21107423; IAGP from ClinVar PMID:25741868; 1 more
- AFG2A: IAGP from ClinVar; IAGP from ClinVar PMID:16199547; IAGP from ClinVar PMID:25741868; 1 more
- SOX5: IAGP from ClinVar; IAGP from ClinVar PMID:25741868; IAGP from ClinVar PMID:37393044
- TCN2: IAGP from ClinVar; IAGP from ClinVar PMID:25741868; IAGP from ClinVar PMID:28492532
- DYM (dymeclin): IAGP from ClinVar; IAGP from ClinVar PMID:12491225; IAGP from ClinVar PMID:25741868; 1 more
- GNAL: IAGP from ClinVar; IAGP from ClinVar PMID:28492532
- GJA3 (gap junction protein alpha 3): IAGP from ClinVar; IAGP from ClinVar PMID:25741868; IAGP from ClinVar PMID:28492532
- PCYT2: IAGP from ClinVar; IAGP from ClinVar PMID:25741868; IAGP from ClinVar PMID:34418069
- TFR2: IAGP from ClinVar; IAGP from ClinVar PMID:28492532
- KDM4B: IAGP from ClinVar; IAGP from ClinVar PMID:25741868; IAGP from ClinVar PMID:33232677
- SLC38A8: IAGP from ClinVar; IAGP from ClinVar PMID:24045842; IAGP from ClinVar PMID:25741868; 1 more
- PRMT7: IAGP from ClinVar; IAGP from ClinVar PMID:25741868; IAGP from ClinVar PMID:26437029; 1 more
- ANKS6: IAGP from ClinVar; IAGP from ClinVar PMID:25741868; IAGP from ClinVar PMID:28492532
- ZNF408: IAGP from ClinVar; IAGP from ClinVar PMID:28492532
- CHM: IAGP from ClinVar; IAGP from ClinVar PMID:28492532
- CYP11A1 (cytochrome P450 family 11 subfamily A member 1): IAGP from ClinVar; IAGP from ClinVar PMID:25741868
- LHFPL5: IAGP from ClinVar; IAGP from ClinVar PMID:24033266; IAGP from ClinVar PMID:28492532
- SLC25A46: IAGP from ClinVar; IAGP from ClinVar PMID:17576681; IAGP from ClinVar PMID:25741868; 2 more
- MYO15A: IAGP from ClinVar; IAGP from ClinVar PMID:15654330; IAGP from ClinVar PMID:17546645; 11 more
- SLC22A12: IAGP from ClinVar; IAGP from ClinVar PMID:21148271; IAGP from ClinVar PMID:25741868
- ADGRG1: IAGP from ClinVar; IAGP from ClinVar PMID:16240336; IAGP from ClinVar PMID:25741868; 2 more
- FIGLA: IAGP from ClinVar; IAGP from ClinVar PMID:25741868
- FUT8: IAGP from ClinVar; IAGP from ClinVar PMID:25741868; IAGP from ClinVar PMID:28492532
- CYP24A1: IAGP from ClinVar; IAGP from ClinVar PMID:21675912; IAGP from ClinVar PMID:25741868; 1 more
- WNK1: IAGP from ClinVar; IAGP from ClinVar PMID:16199547; IAGP from ClinVar PMID:25741868; 1 more
- SUZ12: IAGP from ClinVar; IAGP from ClinVar PMID:25741868
- GRHL3: IAGP from ClinVar; IAGP from ClinVar PMID:24360809; IAGP from ClinVar PMID:28492532
- PRDM12: IAGP from ClinVar; IAGP from ClinVar PMID:25741868; IAGP from ClinVar PMID:28492532
- EMC10: IAGP from ClinVar; IAGP from ClinVar PMID:35684946
- PCDH19: IAGP from ClinVar; IAGP from ClinVar PMID:18234694; IAGP from ClinVar PMID:18414213; 9 more
- GABRA3: IAGP from ClinVar; IAGP from ClinVar PMID:27572814; IAGP from ClinVar PMID:28518168
- TSPEAR: IAGP from ClinVar; IAGP from ClinVar PMID:22678063; IAGP from ClinVar PMID:24033266; 2 more
- COLQ: IAGP from ClinVar; IAGP from ClinVar PMID:25741868; IAGP from ClinVar PMID:28492532
- PKD1: IAGP from ClinVar; IAGP from ClinVar PMID:10200984; IAGP from ClinVar PMID:10854095; 25 more
- IFT172: IAGP from ClinVar; IAGP from ClinVar PMID:24140113; IAGP from ClinVar PMID:25741868; 1 more
- HACE1: IAGP from ClinVar; IAGP from ClinVar PMID:25741868; IAGP from ClinVar PMID:28492532
- ANK1: IAGP from ClinVar; IAGP from ClinVar PMID:25741868; IAGP from ClinVar PMID:28492532
- SLC26A2: IAGP from ClinVar; IAGP from ClinVar PMID:10465113; IAGP from ClinVar PMID:28492532
- PCDH12: IAGP from ClinVar; IAGP from ClinVar PMID:28492532
- SLC39A14: IAGP from ClinVar; IAGP from ClinVar PMID:28492532
- IARS1: IAGP from ClinVar PMID:11584022; IAGP from ClinVar PMID:15733854
- AMPD2: IAGP from ClinVar; IAGP from ClinVar PMID:17576681; IAGP from ClinVar PMID:25741868; 1 more
- LRP6: IAGP from ClinVar; IAGP from ClinVar PMID:25741868; IAGP from ClinVar PMID:28492532
- PITX2: IAGP from ClinVar; IAGP from ClinVar PMID:28492532
- JAK3: IAGP from ClinVar; IAGP from ClinVar PMID:25741868; IAGP from ClinVar PMID:28492532
- SCNN1B: IAGP from ClinVar; IAGP from ClinVar PMID:25741868; IAGP from ClinVar PMID:28492532
- ITPA: IAGP from ClinVar; IAGP from ClinVar PMID:26224535; IAGP from ClinVar PMID:28492532
- VARS1: IAGP from ClinVar; IAGP from ClinVar PMID:25741868; IAGP from ClinVar PMID:28492532
- NRXN1: IAGP from ClinVar; IAGP from ClinVar PMID:17034946; IAGP from ClinVar PMID:17576681; 11 more
- SLC6A3: IAGP from ClinVar; IAGP from ClinVar PMID:10889530; IAGP from ClinVar PMID:25741868; 1 more
- SLC18A2: IAGP from ClinVar; IAGP from ClinVar PMID:17576681
- TMEM70: IAGP from ClinVar; IAGP from ClinVar PMID:18953340; IAGP from ClinVar PMID:25741868; 1 more
- LSS: IAGP from ClinVar; IAGP from ClinVar PMID:28492532; IAGP from ClinVar PMID:36251212
- CHAT: IAGP from ClinVar; IAGP from ClinVar PMID:25741868; IAGP from ClinVar PMID:28492532
- ADAM9 (ADAM metallopeptidase domain 9): IAGP from ClinVar; IAGP from ClinVar PMID:28492532
- FGFR3: IAGP from ClinVar; IAGP from ClinVar PMID:10053006; IAGP from ClinVar PMID:10215410; 8 more
- KLHL41: IAGP from ClinVar; IAGP from ClinVar PMID:25741868; IAGP from ClinVar PMID:28492532
- UGP2: IAGP from ClinVar; IAGP from ClinVar PMID:25741868
- STAT1: IAGP from ClinVar; IAGP from ClinVar PMID:24343863; IAGP from ClinVar PMID:28492532
- TRPS1: IAGP from ClinVar; IAGP from ClinVar PMID:11112658; IAGP from ClinVar PMID:25741868; 2 more
- ARSB: IAGP from ClinVar; IAGP from ClinVar PMID:28492532
- ARHGEF9: IAGP from ClinVar; IAGP from ClinVar PMID:16616186; IAGP from ClinVar PMID:21731583; 2 more
- MMP20 (matrix metallopeptidase 20): IAGP from ClinVar; IAGP from ClinVar PMID:15744043
- VPS13B: IAGP from ClinVar; IAGP from ClinVar PMID:15141358; IAGP from ClinVar PMID:15211651; 8 more
- DOCK6: IAGP from ClinVar; IAGP from ClinVar PMID:25741868; IAGP from ClinVar PMID:25954003; 1 more
- HINT1: IAGP from ClinVar; IAGP from ClinVar PMID:25741868; IAGP from ClinVar PMID:28492532
- COL9A3: IAGP from ClinVar; IAGP from ClinVar PMID:24273071; IAGP from ClinVar PMID:25741868; 1 more
- CLCN7: IAGP from ClinVar; IAGP from ClinVar PMID:11741829; IAGP from ClinVar PMID:28492532
- C1QB: IAGP from ClinVar; IAGP from ClinVar PMID:25741868
- HUWE1: IAGP from ClinVar; IAGP from ClinVar PMID:18414213; IAGP from ClinVar PMID:25741868; 1 more
- PYGM: IAGP from ClinVar; IAGP from ClinVar PMID:25741863; IAGP from ClinVar PMID:25741868; 1 more
- BRAT1: IAGP from ClinVar; IAGP from ClinVar PMID:16199547; IAGP from ClinVar PMID:16452482; 5 more
- GEMIN5: IAGP from ClinVar; IAGP from ClinVar PMID:25741868; IAGP from ClinVar PMID:33963192
- DYNC2LI1: IAGP from ClinVar; IAGP from ClinVar PMID:28492532
- SLC26A3: IAGP from ClinVar; IAGP from ClinVar PMID:25741868; IAGP from ClinVar PMID:28492532
- DMXL2 (Dmx like 2): IAGP from ClinVar; IAGP from ClinVar PMID:25741868; IAGP from ClinVar PMID:28492532
- HDAC4: IAGP from ClinVar; IAGP from ClinVar PMID:25741868; IAGP from ClinVar PMID:28492532
- VPS35: IAGP from ClinVar; IAGP from ClinVar PMID:28492532
- RAD51 (RAD51 recombinase): IAGP from ClinVar; IAGP from ClinVar PMID:22305526; IAGP from ClinVar PMID:25741868; 1 more
- ASH1L: IAGP from ClinVar; IAGP from ClinVar PMID:25741868; IAGP from ClinVar PMID:30564305
- SLC6A9: IAGP from ClinVar; IAGP from ClinVar PMID:25741868; IAGP from ClinVar PMID:28492532
- ATP6V1A: IAGP from ClinVar; IAGP from ClinVar PMID:28492532
- TYRP1: IAGP from ClinVar; IAGP from ClinVar PMID:28492532
- ASXL2: IAGP from ClinVar; IAGP from ClinVar PMID:25741868; IAGP from ClinVar PMID:28492532
- CRB2 (crumbs cell polarity complex component 2): IAGP from ClinVar; IAGP from ClinVar PMID:15851977; IAGP from ClinVar PMID:19344873; 3 more
- CNTN1: IAGP from ClinVar; IAGP from ClinVar PMID:28492532
- TCTN1: IAGP from ClinVar; IAGP from ClinVar PMID:25741868; IAGP from ClinVar PMID:28492532
- CACNA1G: IAGP from ClinVar; IAGP from ClinVar PMID:25741868; IAGP from ClinVar PMID:28492532
- CABP2: IAGP from ClinVar; IAGP from ClinVar PMID:25741868; IAGP from ClinVar PMID:28492532
- RPIA: IAGP from ClinVar; IAGP from ClinVar PMID:28492532
- CAST: IAGP from ClinVar; IAGP from ClinVar PMID:28492532
- CLTC: IAGP from ClinVar; IAGP from ClinVar PMID:1063406; IAGP from ClinVar PMID:19344873; 3 more
- PCCB: IAGP from ClinVar; IAGP from ClinVar PMID:25741868; IAGP from ClinVar PMID:28492532
- POMK: IAGP from ClinVar; IAGP from ClinVar PMID:25741868; IAGP from ClinVar PMID:28492532
- LAMC2: IAGP from ClinVar; IAGP from ClinVar PMID:25741868; IAGP from ClinVar PMID:28492532
- UNC45B: IAGP from ClinVar; IAGP from ClinVar PMID:12356907; IAGP from ClinVar PMID:25741868; 1 more
- SLC26A4: IAGP from ClinVar; IAGP from ClinVar PMID:10700480; IAGP from ClinVar PMID:17443271; 3 more
- PDGFRB: IAGP from ClinVar; IAGP from ClinVar PMID:12181311; IAGP from ClinVar PMID:24796542; 3 more
- AGT: IAGP from ClinVar; IAGP from ClinVar PMID:25741868; IAGP from ClinVar PMID:28492532
- ACSF3: IAGP from ClinVar; IAGP from ClinVar PMID:21785126; IAGP from ClinVar PMID:25741868; 1 more
- AFF2: IAGP from ClinVar; IAGP from ClinVar PMID:25741868; IAGP from ClinVar PMID:28492532
- TBXAS1 (thromboxane A synthase 1): IAGP from ClinVar; IAGP from ClinVar PMID:28492532
- SLCO2A1: IAGP from ClinVar; IAGP from ClinVar PMID:28492532
- FZD5: IAGP from ClinVar; IAGP from ClinVar PMID:28492532
- NNT: IAGP from ClinVar; IAGP from ClinVar PMID:28492532
- ACP5: IAGP from ClinVar; IAGP from ClinVar PMID:21217752; IAGP from ClinVar PMID:28492532
- COQ8A: IAGP from ClinVar; IAGP from ClinVar PMID:25131622; IAGP from ClinVar PMID:26467025; 1 more
- RNF216 (ring finger protein 216): IAGP from ClinVar; IAGP from ClinVar PMID:28492532
- DNAAF6: IAGP from ClinVar; IAGP from ClinVar PMID:28492532
- CPAMD8: IAGP from ClinVar; IAGP from ClinVar PMID:25741868; IAGP from ClinVar PMID:28492532
- CYBB: IAGP from ClinVar; IAGP from ClinVar PMID:1320378
- PLS3: IAGP from ClinVar; IAGP from ClinVar PMID:28492532
- DNASE1L3: IAGP from ClinVar; IAGP from ClinVar PMID:25741868
- FDXR: IAGP from ClinVar; IAGP from ClinVar PMID:24033266; IAGP from ClinVar PMID:25741868; 2 more
- ST3GAL5: IAGP from ClinVar; IAGP from ClinVar PMID:28492532
- ALG14: IAGP from ClinVar; IAGP from ClinVar PMID:25741868; IAGP from ClinVar PMID:28492532
- CRB1: IAGP from ClinVar; IAGP from ClinVar PMID:25741868; IAGP from ClinVar PMID:28492532
- UNC45A (unc-45 myosin chaperone A): IAGP from ClinVar; IAGP from ClinVar PMID:28492532
- MED12: IAGP from ClinVar; IAGP from ClinVar PMID:10405444; IAGP from ClinVar PMID:25741868; 1 more
- KIF1A: IAGP from ClinVar; IAGP from ClinVar PMID:17576681; IAGP from ClinVar PMID:21376300; 10 more
- HSD3B7 (hydroxy-delta-5-steroid dehydrogenase, 3 beta- and steroid delta-isomerase 7): IAGP from ClinVar; IAGP from ClinVar PMID:25741868; IAGP from ClinVar PMID:28492532
- SET: IAGP from ClinVar; IAGP from ClinVar PMID:25741868
- HYAL2 (hyaluronidase 2): IAGP from ClinVar; IAGP from ClinVar PMID:25741868; IAGP from ClinVar PMID:34906488
- GATM: IAGP from ClinVar; IAGP from ClinVar PMID:17576681; IAGP from ClinVar PMID:25741868; 2 more
- SCN9A: IAGP from ClinVar; IAGP from ClinVar PMID:17576681; IAGP from ClinVar PMID:19763161; 3 more
- KCNMA1 (potassium calcium-activated channel subfamily M alpha 1): IAGP from ClinVar; IAGP from ClinVar PMID:25741868; IAGP from ClinVar PMID:28492532
- TPI1: IAGP from ClinVar; IAGP from ClinVar PMID:25741868
- RAG1: IAGP from ClinVar; IAGP from ClinVar PMID:28492532
- MRAS (muscle RAS oncogene homolog): IAGP from ClinVar; IAGP from ClinVar PMID:25741868; IAGP from ClinVar PMID:28289718; 1 more
- SDHAF1: IAGP from ClinVar; IAGP from ClinVar PMID:28492532
- PTH1R: IAGP from ClinVar; IAGP from ClinVar PMID:25741868; IAGP from ClinVar PMID:28492532
- SAR1B: IAGP from ClinVar; IAGP from ClinVar PMID:25741868
- GTPBP2: IAGP from ClinVar; IAGP from ClinVar PMID:28492532
- MC2R: IAGP from ClinVar; IAGP from ClinVar PMID:25741868
- GPC6: IAGP from ClinVar; IAGP from ClinVar PMID:28492532
- AGTR1: IAGP from ClinVar; IAGP from ClinVar PMID:25741868
- FGF3 (fibroblast growth factor 3): IAGP from ClinVar; IAGP from ClinVar PMID:28492532
- GUSB: IAGP from ClinVar; IAGP from ClinVar PMID:25741868; IAGP from ClinVar PMID:28492532
- LPIN1: IAGP from ClinVar; IAGP from ClinVar PMID:25741868; IAGP from ClinVar PMID:28492532
- MPLKIP: IAGP from ClinVar; IAGP from ClinVar PMID:28492532
- PHKA2: IAGP from ClinVar; IAGP from ClinVar PMID:10330341; IAGP from ClinVar PMID:17576681; 2 more
- MYO5B: IAGP from ClinVar; IAGP from ClinVar PMID:25741868; IAGP from ClinVar PMID:28492532
- PLOD2: IAGP from ClinVar; IAGP from ClinVar PMID:25741868; IAGP from ClinVar PMID:28492532
- TTPA: IAGP from ClinVar; IAGP from ClinVar PMID:28492532
- SLC16A2: IAGP from ClinVar; IAGP from ClinVar PMID:15980113; IAGP from ClinVar PMID:25644381; 2 more
- KCNA2: IAGP from ClinVar; IAGP from ClinVar PMID:15694325; IAGP from ClinVar PMID:20696761; 2 more
- BAZ2B (bromodomain adjacent to zinc finger domain 2B): IAGP from ClinVar; IAGP from ClinVar PMID:25741868; IAGP from ClinVar PMID:28492532
- DLL3: IAGP from ClinVar; IAGP from ClinVar PMID:12746394; IAGP from ClinVar PMID:28492532
- DSCAM: IAGP from ClinVar; IAGP from ClinVar PMID:28191889
- DENND5A: IAGP from ClinVar; IAGP from ClinVar PMID:25741868; IAGP from ClinVar PMID:27431290; 1 more
- DRC4: IAGP from ClinVar; IAGP from ClinVar PMID:25741868; IAGP from ClinVar PMID:28492532
- TLK2: IAGP from ClinVar; IAGP from ClinVar PMID:25741868; IAGP from ClinVar PMID:31131953; 1 more
- TRIOBP: IAGP from ClinVar; IAGP from ClinVar PMID:24033266; IAGP from ClinVar PMID:25741868; 1 more
- DARS2: IAGP from ClinVar; IAGP from ClinVar PMID:16199547; IAGP from ClinVar PMID:17384640; 2 more
- PAH: IAGP from ClinVar; IAGP from ClinVar PMID:10196714; IAGP from ClinVar PMID:10408782; 9 more
- IMPDH1: IAGP from ClinVar; IAGP from ClinVar PMID:28492532
- MUSK: IAGP from ClinVar; IAGP from ClinVar PMID:25741868; IAGP from ClinVar PMID:28492532
- EIF2B4: IAGP from ClinVar; IAGP from ClinVar PMID:15054402; IAGP from ClinVar PMID:25741868; 1 more
- PRKCD: IAGP from ClinVar; IAGP from ClinVar PMID:28492532
- GRN: IAGP from ClinVar; IAGP from ClinVar PMID:12459547; IAGP from ClinVar PMID:16950801; 15 more
- TPM3: IAGP from ClinVar; IAGP from ClinVar PMID:28492532
- PMM2: IAGP from ClinVar; IAGP from ClinVar PMID:10386614; IAGP from ClinVar PMID:11156536; 4 more
- PDSS1: IAGP from ClinVar; IAGP from ClinVar PMID:25741868; IAGP from ClinVar PMID:28492532
- EIF2B2: IAGP from ClinVar; IAGP from ClinVar PMID:28492532
- SUCLA2: IAGP from ClinVar; IAGP from ClinVar PMID:25741868; IAGP from ClinVar PMID:26467025; 2 more
- SLC9A6: IAGP from ClinVar; IAGP from ClinVar PMID:28492532
- SERPINI1: IAGP from ClinVar; IAGP from ClinVar PMID:25741868; IAGP from ClinVar PMID:28492532
- CISD2: IAGP from ClinVar PMID:25741868
- GLUD1 (glutamate dehydrogenase 1): IAGP from ClinVar; IAGP from ClinVar PMID:25741868; IAGP from ClinVar PMID:28492532
- SON: IAGP from ClinVar; IAGP from ClinVar PMID:25741868; IAGP from ClinVar PMID:28492532; 1 more
- MMAA: IAGP from ClinVar; IAGP from ClinVar PMID:25741868
- COX6B1: IAGP from ClinVar; IAGP from ClinVar PMID:25741868; IAGP from ClinVar PMID:28492532
- DAG1 (dystroglycan 1): IAGP from ClinVar; IAGP from ClinVar PMID:25741868; IAGP from ClinVar PMID:28492532
- TBCE: IAGP from ClinVar; IAGP from ClinVar PMID:17576681; IAGP from ClinVar PMID:28492532
- MAP3K1 (mitogen-activated protein kinase kinase kinase 1): IAGP from ClinVar; IAGP from ClinVar PMID:25741868; IAGP from ClinVar PMID:28492532
- KRT2 (keratin 2): IAGP from ClinVar; IAGP from ClinVar PMID:28492532
- LYST: IAGP from ClinVar; IAGP from ClinVar PMID:11857544; IAGP from ClinVar PMID:25741868; 1 more
- NFKB2: IAGP from ClinVar; IAGP from ClinVar PMID:25741868; IAGP from ClinVar PMID:28492532
- PLD1: IAGP from ClinVar; IAGP from ClinVar PMID:25741868; IAGP from ClinVar PMID:27513193; 1 more
- UBE3B: IAGP from ClinVar; IAGP from ClinVar PMID:16199547; IAGP from ClinVar PMID:23687348; 1 more
- SMAD6: IAGP from ClinVar; IAGP from ClinVar PMID:11739411; IAGP from ClinVar PMID:22275001; 3 more
- IFITM5: IAGP from ClinVar; IAGP from ClinVar PMID:28492532
- MUC1: IAGP from ClinVar; IAGP from ClinVar PMID:25741868
- LRBA: IAGP from ClinVar; IAGP from ClinVar PMID:25741868; IAGP from ClinVar PMID:28492532
- HPSE2: IAGP from ClinVar; IAGP from ClinVar PMID:25741868
- PAFAH1B1: IAGP from ClinVar; IAGP from ClinVar PMID:10583396
- POU3F3: IAGP from ClinVar; IAGP from ClinVar PMID:1565620; IAGP from ClinVar PMID:2044958; 2 more
- ADAMTS10: IAGP from ClinVar; IAGP from ClinVar PMID:25741868; IAGP from ClinVar PMID:28492532
- ADAMTS13: IAGP from ClinVar; IAGP from ClinVar PMID:25741868; IAGP from ClinVar PMID:28492532
- RPGRIP1L: IAGP from ClinVar; IAGP from ClinVar PMID:25741868; IAGP from ClinVar PMID:28492532
- CCM2: IAGP from ClinVar; IAGP from ClinVar PMID:25741868; IAGP from ClinVar PMID:26467025; 1 more
- MSTO1: IAGP from ClinVar; IAGP from ClinVar PMID:25741868; IAGP from ClinVar PMID:28492532
- KDM1A: IAGP from ClinVar; IAGP from ClinVar PMID:25741868; IAGP from ClinVar PMID:28492532
- PPT1: IAGP from ClinVar; IAGP from ClinVar PMID:10191107; IAGP from ClinVar PMID:10191109; 6 more
- ZFYVE26: IAGP from ClinVar; IAGP from ClinVar PMID:16199547; IAGP from ClinVar PMID:18394578; 3 more
- MBD5: IAGP from ClinVar; IAGP from ClinVar PMID:17847001; IAGP from ClinVar PMID:23422940; 3 more
- COL4A1: IAGP from ClinVar; IAGP from ClinVar PMID:10713126; IAGP from ClinVar PMID:12525718; 7 more
- RARS1: IAGP from ClinVar; IAGP from ClinVar PMID:25741868; IAGP from ClinVar PMID:28492532
- LRP4: IAGP from ClinVar; IAGP from ClinVar PMID:25741868; IAGP from ClinVar PMID:28492532
- CDT1: IAGP from ClinVar; IAGP from ClinVar PMID:25741868; IAGP from ClinVar PMID:28492532
- UBA2: IAGP from ClinVar; IAGP from ClinVar PMID:25741868
- TMEM94 (transmembrane protein 94): IAGP from ClinVar; IAGP from ClinVar PMID:25741868
- CD40LG: IAGP from ClinVar; IAGP from ClinVar PMID:10366125; IAGP from ClinVar PMID:28492532
- ELOVL5: IAGP from ClinVar; IAGP from ClinVar PMID:28492532
- ETFDH: IAGP from ClinVar; IAGP from ClinVar PMID:17576681; IAGP from ClinVar PMID:25200064; 2 more
- KIF11: IAGP from ClinVar; IAGP from ClinVar PMID:22284827; IAGP from ClinVar PMID:25741868; 2 more
- RAD54L: IAGP from ClinVar; IAGP from ClinVar PMID:25741868
- MYH3: IAGP from ClinVar; IAGP from ClinVar PMID:25741868; IAGP from ClinVar PMID:28492532
- PSEN2 (presenilin 2): IAGP from ClinVar; IAGP from ClinVar PMID:28492532
- GABBR2: IAGP from ClinVar; IAGP from ClinVar PMID:25741868; IAGP from ClinVar PMID:28492532; 1 more
- SLC40A1 (solute carrier family 40 member 1): IAGP from ClinVar; IAGP from ClinVar PMID:25741868; IAGP from ClinVar PMID:28492532
- TRIT1: IAGP from ClinVar; IAGP from ClinVar PMID:25741868; IAGP from ClinVar PMID:28492532
- USB1: IAGP from ClinVar; IAGP from ClinVar PMID:25741868; IAGP from ClinVar PMID:28492532
- MAPRE2: IAGP from ClinVar; IAGP from ClinVar PMID:25741868; IAGP from ClinVar PMID:25954003
- SELENON: IAGP from ClinVar; IAGP from ClinVar PMID:12192640; IAGP from ClinVar PMID:25741868; 1 more
- GYS1: IAGP from ClinVar; IAGP from ClinVar PMID:25741868; IAGP from ClinVar PMID:28492532
- VMA12: IAGP from ClinVar; IAGP from ClinVar PMID:28492532
- GM2A: IAGP from ClinVar; IAGP from ClinVar PMID:28492532
- SATB1: IAGP from ClinVar; IAGP from ClinVar PMID:25741868; IAGP from ClinVar PMID:25954003; 1 more
- HPS3: IAGP from ClinVar; IAGP from ClinVar PMID:25741868; IAGP from ClinVar PMID:28492532
- KCNH5: IAGP from ClinVar; IAGP from ClinVar PMID:28492532; IAGP from ClinVar PMID:36307226
- VRK1: IAGP from ClinVar; IAGP from ClinVar PMID:17576681; IAGP from ClinVar PMID:18414213; 4 more
- PRODH: IAGP from ClinVar; IAGP from ClinVar PMID:12525555; IAGP from ClinVar PMID:25741868; 1 more
- PIGB (phosphatidylinositol glycan anchor biosynthesis class B): IAGP from ClinVar; IAGP from ClinVar PMID:25961944; IAGP from ClinVar PMID:28492532
- ATP1A1: IAGP from ClinVar; IAGP from ClinVar PMID:28492532
- POLR1A: IAGP from ClinVar; IAGP from ClinVar PMID:24153182; IAGP from ClinVar PMID:25741868; 1 more
- AP1B1: IAGP from ClinVar; IAGP from ClinVar PMID:30367527
- ACSL4: IAGP from ClinVar; IAGP from ClinVar PMID:25741868; IAGP from ClinVar PMID:28492532
- POMC: IAGP from ClinVar; IAGP from ClinVar PMID:25356970
- RUNX2: IAGP from ClinVar; IAGP from ClinVar PMID:28492532
- VPS13C: IAGP from ClinVar; IAGP from ClinVar PMID:28492532
- EXT2: IAGP from ClinVar; IAGP from ClinVar PMID:10679937; IAGP from ClinVar PMID:21520333; 2 more
- NADK2: IAGP from ClinVar; IAGP from ClinVar PMID:28492532
- ABCB4: IAGP from ClinVar; IAGP from ClinVar PMID:14999697; IAGP from ClinVar PMID:17726488; 3 more
- NTRK2: IAGP from ClinVar; IAGP from ClinVar PMID:28492532
- FOCAD: IAGP from ClinVar; IAGP from ClinVar PMID:25741868; IAGP from ClinVar PMID:28492532
- TBCD (tubulin folding cofactor D): IAGP from ClinVar; IAGP from ClinVar PMID:25741868; IAGP from ClinVar PMID:27666370; 1 more
- EPOR: IAGP from ClinVar; IAGP from ClinVar PMID:25741868
